Organism: Homo sapiens
Source: GenCC gene-disease validity submissions

Genes (2):
- PSAP (prosaposin): supportive (autosomal recessive, Orphanet) PMID:15773042 PMID:20301416
- GALC (galactosylceramidase): supportive (autosomal recessive, Orphanet) PMID:20301416 PMID:23319190

Disease: infantile Krabbe disease
Identifier: MONDO:0016089
